PMC3148653__F3
Homo sapiens, Harmonizome dataset PFOCR Pathway Figure Associations 2023

Network of TP53-regulated genes (Pathway Figure Optical Character Recognition, )

Study: PMC3148653
Link: https://pfocr.wikipathways.org/figures/PMC3148653__F3.html
Set type: pathway

Genes (41):
IL6 CCNA2 PHLDA3 BUB1 ACSL3 UBE2C NCAPG TMEM97 TNFRSF10B FOSL1 MMP9 IER3 TP53 PTGS2 EZR CCNB1 IGFBP3 HMMR TOP2A MCM6 POLE2 GDF15 NDC80 PBK UPP1
CCNB2 SPP1 NEK2 CENPE CHEK1 CDKN1A RRM2 BRCA1 MAD2L1 MSH2 CDT1 HMGN2 PRC1 PLAUR EGF GTSE1
